# ubc9

Organism: Homo sapiens
Source: Harmonizome dataset GeneRIF Biological Term Annotations
Set type: biological term
Association: gene-biological term associations from literature-supported statements describing functions of genes
Measurement: association by literature curation

Genes (48):
CYP11B2, BRCA1, NR3C2, SRSF1, ZMYND11, FOXL2, CENPC, SAE1, ZNF146, RALGAPA1, PGR, FHIT, DNM1, TP53, UIMC1, BCL2, ZHX1, HSF2, TRPS1, SKI, LMNA, IGF1R, PIAS1, UBE2I, GTF2IRD1,
RANGAP1, CDKN2A, SUMO2, MX1, PLAGL2, XBP1, MDM2, NR5A1, STAR, BBC3, PIAS3, SUMO1, BMP2, MAF, SMAD4, MIR214, SMAD1, RANBP2, ESR1, UBA2, SOX4, PCGF6, CEBPA
